Organism: Homo sapiens
Source: ChEA3 tissue library, circulatory
Content: genes co-expressed with the factor in samples of this tissue

Co-expressed genes (300):
RUNX1T1, ACKR3, PRCP, C17orf58, ELK3, SERTAD4, MYRIP, WWTR1, GIPC2, PDCD4, FAM78A, PIK3C2B, AQP1, EMCN, RNASE1, CEP68, GATA3, DLL1, GPR146, HSPA2, SOX4, FLI1, ZNF423, PLSCR4, NR2F2,
MANSC1, ZNF362, AR, CALCRL, NPR1, GDF3, HOXA5, PRICKLE1, MMP28, VGLL4, ALDH1A2, CYYR1, TLE3, ART4, BRD3, RFK, TMCC3, LDB2, LPCAT2, ARL4A, ANKRD46, TSPAN18, ZNF467, LIX1L, RASSF9,
NXN, KLHL13, TRIM5, TFPI, LEPR, ZBED3, KCTD12, CAVIN2, BLMH, KCNN3, CTTNBP2NL, ENTPD1, RPS3AP43, BGN, HIP1, SKAP2, GASK1B, GDPD5, CASP10, ZNF521, LTA4H, F11R, FAM174B, HAPLN3, DRC11,
ITLN1, UBE2R2, TP53INP1, BEX4, MAPRE2, ACKR4, PPM1D, RP11-435I10.4, FOXC2, YPEL1, HOXA10, MYO5C, GJA4, RPL7P11, TMSB4Y, NHSL2, KLHL4, EPAS1, NYNRIN, LIMS1, AC073072.7, RP11-553P9.1, NKAIN2, TNFRSF11A, DACH1,
NFATC1, NREP, GFOD1, MAFB, SLCO2A1, SLC44A5, APLNR, FOXO1, HOXD8, EEF1A1P24, CCNI, SPOP, CLEC14A, RAMP2, CFI, ADGRG6, CRTAC1, SLC40A1, AQP5, CPE, TMC7, RPS15AP5, EEF1A1P22, LINGO1, EEF1A1P29,
RP11-183G22.1, CASKIN1, SLAIN1, RP11-159H3.1, RBP1, ARHGAP28, RPL10P1, PROCR, BTG2, LAP3P2, BCAM, ACE, SLC30A3, SNX22, C1orf226, RPL15P18, AGBL5, CMIP, RP11-7D5.2, RAPGEF5, USP51, RAB3D, HOXA11, MRAP2, RTN4RL1,
ADAMTS18, VWFP1, ZNF711, ASH2L, LMO2, AQP6, ANP32A, CPNE5, PBX2, EEF1A1P14, BMP4, CRISPLD1, WSB1, RALGAPA2, TCN2, RPL13P12, AIF1L, EBF4, RAB14, DEGS2, RPL29P3, EEF1A1P13, MTUS1, ADCY4, HS3ST1,
MAGEH1, RPS4XP22, GRIK5, CCNJ, TSPAN5, SLC5A2, AC016894.1, PPP6C, DNAJB4, PCBP2, SHE, COL23A1, RP4-706A16.3, RP11-188I24.1, EEF1A1P33, SULF1, RPL7P47, LRMDA, KIF26A, HHEX, FCGRT, RP11-475C16.1, ELK4, ERG, PDLIM1,
AC016739.2, MAN1C1, JCAD, DYNC1I1, EIF4BP7, KLHL20, RPL7P26, HOXA10-HOXA9, SOX18, RP3-375P9.2, STOM, CLDN3, RPL9P7, GUCY1A1, ZNF608, RP11-439L8.2, TMSB4XP4, CSNK2A2, RPL21P75, TPT1P5, MID2, SOX13, H3-3A, KLF3, ZBTB18,
RPL29P12, TSHZ1, GS1-184P14.2, PURG, CLEC3B, AP000281.1, WWC3, GAL3ST3, RPL12P19, MYEF2, CGNL1, BORCS7, RPL15, ST3GAL2, EIF3CL, HLA-E, MGP, RP11-564A8.4, ST8SIA6, RPL5P8, MTMR10, CHRNE, BTBD7, EEF1A1P12, CPPED1,
ZMAT3, ENTREP1, SEMA6C, EEF1A1P4, TBX1, GIMAP1, RP11-734J24.1, BTF3P13, BFSP1, RTF1, RPL36A-HNRNPH2, PCMTD1, SERPINH1P1, AHCYL2, ADGRL1, EFNB2, EEF1A1P9, ASS1P11, RFTN2, ST6GAL1, PIK3R3, PLTP, GIMAP2, PPP1R3B, AC068522.4,
RPL3P7, KCNJ2, RP11-722G7.1, JPH4, MYLK4, RP11-468E2.2, LDLRAD3, SLC10A7, SAMD12, ZBTB46, EFCC1, CEP126, RPL10AP6, PYURF, ADGRA2, SPIN4, RP11-144C15.2, HMGN3, RP11-100N21.1, NOS1AP, ZNF22, PHACTR4, PPP1R14BP2, RAB27A, SHROOM2

Transcription factor: FOXC1 (forkhead box C1)
